Gene set: missing ribs
Species: Homo sapiens
Database: Harmonizome dataset HPO Gene-Disease Associations
Description: A developmental anomaly with absence of one or more ribs. (Human Phenotype Ontology, HP_0000921)
Link: http://compbio.charite.de/hpoweb/showterm?id=HP:0000921
Set type: phenotype
Association: gene-phenotype associations by mapping disease genes to disease phenotypes
Measurement: association by data aggregation

Genes (13):
FLNB B3GALT6 WASHC5 LBR HDAC6 BMPER ATR RNU4ATAC SOX2 PTPN11 RPS19 SOX9 ROR2
